COLO201
Homo sapiens, Harmonizome dataset CCLE Cell Line Gene Expression Profiles

A immortal human B cell line cell that has the characteristics: Human B lymphocytes transformed by Epstein-Barr Virus. This B cell lines derived from Mongoloid Minority Groups in South America. (Cell Line Ontology, CLO_0051130)

Set type: cell line
Association: gene-cell line associations by differential expression of gene across cell lines
Measurement: gene expression by microarray

High expression (355):
IL20RA PEX39 BTBD9 UBR2 HCN1 DNAJC15 WFS1 ZNF69 LRCH1 SPATA13 TNS4 YBX2 TBCC SPATA2 OARD1 KLHL3 OXGR1 LINC00460 STYXL2 PWRN2 NTSR1 EPHB6 ITPKA ZDHHC20 HDAC4
NKD2 KIAA1671 PRSS3P2 SAYSD1 UNC5CL ASB4 FASLG MTFR2 EPHB2 SORBS1 SLC2A12 ABHD12B SLC1A5 TEX56P CDK15 PWWP3B MRPS10 CST3 PLA2G2F B3GALT5-AS1 TMPRSS2 C6orf132 ADAMTS17 MED20 GUCA1B
SLC52A3 CYP17A1 FGF19 LMOD3 TMEM79 CXCR3 TLDC2 TBPL1 CALML3 ARFIP1 NFYA ITGB4 LOC113230 OTUB2 IL10 FGD5 PIWIL1 S100A5 RASSF10 EFNB2 TOMM6 SHF PSPC1 PEX7 FLJ38717
NAP1L4 MKKS TMEM9B PRB4 AHI1 KRT6B BYSL MYO15B GRM8 C15orf62 MICU2 IL23A FHDC1 SNTB1 SHB FAXDC2 CANT1 PDE8B B4GALT5 TRAF5 AGBL3 TMEM62 HBS1L CREB3L2 PCK1
GLIPR1L1 SPTBN5 DGKQ SLC39A11 CTNNBIP1 SMIM2-AS1 TTC39B TST FRS3 VTI1A CFAP97D1 SACK1F ARHGAP27P1 MIR4500HG ABHD2 ASCL2 PDK3 CTR9 CCR3 SPNS2 FBXO39 ADAM3A UBE2I FOXP4 SERPINA4
FBXO9 GLIS3-AS1 LRP5L MSRB1 PCMTD2 SOX30 ARHGAP27 NAXD KCNE2 DMBX1 GCOM1 NEK3 ZBTB7C CIMIP2C CYP4F8 ACTN4 C20orf204 DLG3 BMP4 SPSB1 TAF8 ARL4C SQOR MTIF3 UTS2R
LCK EEPD1 SLC12A7 NKD1 IL19 ALS2 JAKMIP3 RAP2A B3GAT1-DT USH1C CDC42BPA BICRAL TSC22D1 ZNF792 INTS6 NFKBIB COG3 BTBD16 TRAF4 TSG101 TMEM139 AFAP1L2 PHLDA1 PRKCA HSPA12A
CALHM3 SERPIND1 DNAJC3 RNF6 AAA1 ALDH8A1 NT5DC4 PGM2L1 GSTK1 RNF141 MSI2 TRERF1 CILK1 BLOC1S1 ARHGEF19 SAP18 GCNT7 EPSTI1 ACTR5 CAPN9 PADI1 PAQR6 LMNA SRD5A1 ARHGAP26
B3GALT5 SMOC2 SOWAHA STK24 RIPK3 RIBC2 ABCB9 MGME1 NOXO1 CHMP4B MOB2 MTRF1 LOC100505664 RASSF7 MS4A6E TSPO2 LOC339593 MCM3 SPRED1 RNF114 S100A4 PCIF1 PRSS1 AMPD3 PRSS33
CPN2 EPHA4 SLC45A3 ZNF207 CHST11 TCF7 ITGA6 TNK2 KRR1 ADAP1 S100A6 SLC35D3 CTSB LRRC74A SLC52A2 SLCO2B1 ANKEF1 C6orf15 LY6G5C IFI27 ZNF214 TOLLIP TMEM14A CAGE1 RTKN
COLGALT2 ALG5 BCL2L1 FZD10 TNNC2 ZNHIT3 S100A3 APOBEC3C ZNF479 MBNL2 MYT1 KLK6 GLO1 TNFRSF1B CMTR2 LINC00410 DYNLRB1 KLK3 TUSC7 MBL2 DNAH12 EIF4G2 IFITM10 SBF1 PLEKHS1
IL9 LAD1 PLA2G2A ZNRF3 PRAG1 KIF3C PRSS3 STAMBPL1 GTF3C5 MYH4 ADAM19 SKAP1 RAB20 SLC35D2 MRPS12 LPXN FAM171A2 PRSS22 WDFY2 LRRC61 ANKRD10 SIGIRR LOC643201 MED4 LRRC8A
IFT88 FAM3B PRAP1 FLG2 ANO1 EVPL KREMEN1 TNP2 LINC00540 GJB2 MRPL57 SMOX LRRC27 PTPRN2 NAV2 SLCO4A1 ATXN7L1 GUCA2A KIZ SP5 FGF3 TRIM47 ZNF311 MED13 LEP
TRAV6 LOC152225 IRAG1-AS1 CLEC11A LOC100507065 PLEKHB1 FERMT1 FHIP1B CSMD3 MACC1 UBR1 EFHD2 DEDD2 IFT172 FGF9 TMEM74B FAM222B CYP3A43 C8A FAM217A SUPT4H1 CST7 VSNL1 LOC100130264 PCTP
SMAGP TPRXL PPP1R7 SYT13 MACF1

Low expression (157):
NCOA7, CSRP3, ZNF639, PCID2, BRPF3, DNM3, HMGN3, INTS13, CLCC1, MMUT, CYSLTR1, MACIR, ARHGAP10, ELFN1, JADE1, C6orf120, SLC6A16, PLPP1, GCAT, KCTD6, TCEAL7, ZYG11B, SPACDR, LGR4, TNFRSF11A,
RBSN, ZNF16, ADH1B, MBLAC2, MT3, ATG10, VXN, ISM2, SLC22A17, PIM1, NDUFS7, TRIM51, KLHL32, CCDC83, XPOT, LRRC19, SPTSSB, SLIT2-IT1, SCGB2B2, DNMT3L, MMP12, HLTF, LOC642852, P4HA1, VN1R5,
FRY, LOC257396, TIPE1, FMNL2, NRDC, SPIC, ESR2, ITGA9, CTH, ARSK, LOC100422737, AGK, WDR3, LOC100506497, L3HYPDH, PRKACB, DUSP19, EN2, MMP3, ADCY3, LINC00304, KIAA1210, LIM2, QKI, LOC100506286,
ZNF365, GASK1A, CA3, NPW, CUL4A, BNIP3, RDX, GKAP1, TMEM213, ECPAS, SLC10A4, MTA1, CDKN1B, BLTP3B, CDC16, RHOQ, ABL2, SIAE, ACADL, IGHV3-23, METTL8, PIF1, TRPC6, ZNF599, ZNF606,
EID1, SLC71A1, ZNF436-AS1, YARS2, ROPN1L, SENP6, TAS1R2, ATG4C, DMRTC2, TUT4, BANP, MEIOB, LOC100129104, GAB1, MGC45800, TMEM65, PLAC8L1, OR2M4, ADAMTS9-AS2, DDX47, IPO11, SUGT1P1, SLC66A1LP, RAVER2, TBL1X,
DOCK8-AS1, CDH26, KCNK2, FNBP1, LOC100507283, TAS2R40, CYP51A1, OR8D1, C20orf173, EVC, GINM1, TCP11, PTGFR, DPY19L2P3, ZNHIT6, DCLK3, DYRK1B, PPP1R21, CDNF, KCNG3, KRTAP11-1, ZNF75A, LYRM7, C10orf67, USP45,
MAP3K4, PTH2R, POLD2, ZMYM4, RNF212, DIMT1, MASP2
